Organism: Escherichia coli K-12
Source: Gene Ontology annotations
Aspect: biological process
Evidence codes: IBA biological aspect of ancestor; IDA direct assay; IEA electronic annotation; IEP expression pattern; IGI genetic interaction; IMP mutant phenotype; NAS non-traceable author statement

Genes annotated directly (55):
- tabA (DUF386 domain-containing toxin-antitoxin biofilm protein TabA): acts upstream of or within, IMP PMID:19060153 | involved in, IBA
- ygiB (DUF1190 domain-containing protein YgiB): acts upstream of or within, IMP PMID:14731270
- yafQ (ribosome-dependent mRNA interferase toxin YafQ): acts upstream of or within, IMP PMID:19707553 | involved in, IDA PMID:19707553
- yihR (putative sulfoquinovose mutarotase YihR): acts upstream of or within, IMP PMID:16385049
- rnlA (RNase LS, toxin of the RnlAB toxin-antitoxin system): involved in, NAS PMID:20980243
- ymdA (uncharacterized protein YmdA): acts upstream of or within, IMP PMID:32934077
- yoaB (RutC family protein YoaB): acts upstream of or within, IMP PMID:14731270 | involved in, IBA
- mazF (endoribonuclease toxin MazF): involved in, IDA PMID:25789127
- yhaV (ribosome-dependent mRNA interferase toxin YhaV): involved in, IDA PMID:17706670
- alpA (DNA-binding transcriptional activator AlpA): acts upstream of or within, IEP PMID:16385049; IGI with tqsA PMID:16385049
- hipA (serine/threonine-protein kinase toxin HipA): acts upstream of or within, IMP PMID:23329678
- yggN (DUF2884 domain-containing protein YggN): acts upstream of or within, IMP PMID:14731270
- tomB (Hha toxicity modulator TomB): acts upstream of or within, IEP PMID:14727089
- yceO (DUF2770 domain-containing protein YceO): acts upstream of or within, IMP PMID:16385049
- yoeB (ribosome-dependent mRNA interferase toxin YoeB): acts upstream of or within, IMP PMID:19060153
- lsrK (autoinducer-2 kinase): acts upstream of or within, IMP PMID:17557827
- yefM (YefM antitoxin of the YoeB-YefM toxin-antitoxin pair and DNA binding transcriptional repressor): acts upstream of or within, IMP PMID:19060153
- bdcA (c-di-GMP-binding biofilm dispersal mediator protein): acts upstream of or within, IMP PMID:21059164
- ttdA (L(+)-tartrate dehydratase subunit alpha): acts upstream of or within, IMP PMID:16385049
- mqsR (mRNA interferase toxin MqsR): involved in, IDA PMID:25789127; IEA
- rlmI (23S rRNA m(5)C1962 methyltransferase): acts upstream of or within, IMP PMID:16385049
- wcaF (colanic acid biosynthesis acetyltransferase WcaF): acts upstream of or within, IMP PMID:10852895; IMP PMID:30177768
- gutQ (D-arabinose 5-phosphate isomerase GutQ): acts upstream of or within, IMP PMID:16385049
- rcsC (histidine kinase RcsC): acts upstream of or within, IMP PMID:14651646
- proQ (RNA chaperone ProQ): acts upstream of or within, IMP PMID:24205389
- fumB (fumarase B): acts upstream of or within, IMP PMID:16385049
- dinJ (antitoxin/DNA-binding transcriptional repressor DinJ): acts upstream of or within, IMP PMID:19707553 | involved in, IDA PMID:19707553; IEA
- mqsA (antitoxin of the MqsRA TA system/DNA-binding transcriptional repressor MqsA): involved in, IDA PMID:25789127
- pgaB (poly-beta-1,6-N-acetyl-D-glucosamine N-deacetylase and beta-1,6 glycoside hydrolase): acts upstream of or within, IMP PMID:15090514
- xynR (DNA-binding transcriptional repressor XynR): acts upstream of or within, IMP PMID:18344336
- ebgC (DUF386 domain-containing evolved beta-D-galactosidase subunit beta): involved in, IBA
- nanA (N-acetylneuraminate lyase): acts upstream of or within positive effect, IMP PMID:26904018
- ymgC (protein YmgC): acts upstream of or within, IMP PMID:17765265
- curlin: acts upstream of or within, IMP PMID:16172544
- chpB (endoribonuclease toxin ChpB): involved in, NAS PMID:15901733
- csgG (curli secretion channel): involved in, NAS PMID:30018113
- uspE (universal stress protein E): acts upstream of or within, IMP PMID:20209085
- prlF (antitoxin PrlF): involved in, IDA PMID:17706670
- bhsA (DUF1471 domain-containing multiple stress resistance outer membrane protein BhsA): acts upstream of or within, IMP PMID:17293424
- rnlB (antitoxin RnlB): involved in, NAS PMID:20980243
- bsmA (DUF1471 domain-containing putative lipoprotein BsmA): acts upstream of or within, IEP PMID:19833773
- mazE (antitoxin of the MazF-MazE toxin-antitoxin system MazE): involved in, IDA PMID:25789127
- yqcC (DUF446 domain-containing protein YqcC): acts upstream of or within, IMP PMID:14731270 | involved in, IBA
- chpS (ChpS antitoxin of the ChpB-ChpS toxin-antitoxin system): involved in, NAS PMID:15901733
- relE (mRNA interferase toxin RelE): involved in, IDA PMID:19297318
- maoP (macrodomain Ori protein): acts upstream of or within, IMP PMID:34783647
- yghO (putative DNA-binding transcriptional regulator YghO): acts upstream of or within, IMP PMID:14731270
- ariR (putative two-component system connector protein AriR): acts upstream of or within, IMP PMID:17765265
- yjbE (uncharacterized protein YjbE): involved in, IMP PMID:16385049
- csgE (curli assembly component CsgE): involved in, NAS PMID:30018113
- csgB (curlin, minor subunit): acts upstream of or within, IMP PMID:16172544
- quuD (prophage antitermination protein Q homolog QuuD): acts upstream of or within, IMP PMID:23378572
- relB (antitoxin/DNA-binding transcriptional repressor RelB): involved in, IDA PMID:19297318
- pgaA (partially deacetylated poly-beta-1,6-N-acetyl-D-glucosamine export outer membrane porin): acts upstream of or within, IMP PMID:15090514
- lldR (DNA-binding transcriptional dual regulator LldR): acts upstream of or within, IMP PMID:14731270

Complexes and other annotated entities (8):
- ChpBS toxin-antitoxin complex: involved in, NAS PMID:15901733
- Curli secretion complex: involved in, NAS PMID:30018113
- DinJ-YafQ toxin-antitoxin complex: involved in, IDA PMID:19707553
- MazEF toxin-antitoxin complex: involved in, IDA PMID:25789127
- MqsRA toxin-antitoxin complex: involved in, IDA PMID:25789127
- PrlF-YhaV toxin-antitoxin complex: involved in, IDA PMID:17706670
- RelBE toxin-antitoxin complex: involved in, IDA PMID:19297318
- RnlAB toxin-antitoxin complex: involved in, NAS PMID:20980243

Further genes annotated to more specific terms (55):
bssS dgcN yraK ygiW yodD ydeS yadN dgcQ dgcZ sfmA yfcP dgcJ fimG sfmH yfcR dgcT ybgD yadL sfmF yehA elfG dgcM yraH ymdF ydeI
yfaL yjaA yhcN dosC yadK yeeJ ychH cdgI yehD dgcI elfA fimF fimH ydeQ ycbU yfcQ fimA fimI yadM ycbV dgcC ygiL yadC ackA ydeR
dgcF rcsB pgaD dgcP yfcV

GO term: single-species biofilm formation
A process in which planktonically growing microorganisms of the same species grow at a liquid-air interface or on a solid substrate under the flow of a liquid and produce extracellular polymers that facilitate matrix formation, resulting in a change in the organisms' growth rate and gene transcription.
Identifier: GO:0044010
Parent terms: is a biofilm formation; is a biological process involved in intraspecies interaction between organisms
Child terms with annotated genes: single-species submerged biofilm formation (55)
